Organism: Macaca mulatta
Source: Gene Ontology annotations
Aspect: biological process
Evidence codes: IBA biological aspect of ancestor; IEA electronic annotation

Genes annotated directly (3):
- HTR1D (5-hydroxytryptamine receptor 1D): involved in, IEA
- HTR2B (5-hydroxytryptamine receptor 2B): involved in, IEA
- PTGER3 (prostaglandin E receptor 3): involved in, IBA

Further genes annotated to more specific terms (1):
SCN11A

GO term: intestine smooth muscle contraction
A process in which force is generated within smooth muscle tissue, resulting in a change in muscle geometry. This process occurs in the intestine. Force generation involves a chemo-mechanical energy conversion step that is carried out by the actin/myosin complex activity, which generates force through ATP hydrolysis. The intestine is the section of the alimentary canal from the stomach to the anal canal. It includes the large intestine and small intestine.
Identifier: GO:0014827
Parent terms: is a phasic smooth muscle contraction; is a gastro-intestinal system smooth muscle contraction
Child terms with annotated genes: small intestine smooth muscle contraction (1)
